GAD Gene-Disease Associations
Organism: Homo sapiens
Source: Harmonizome
Gene-disease associations curated from genetic association studies

MDM2, RECQL, TP53 (pancreatic adenocarcinoma; A pancreatic carcinoma that derives_from epithelial cells of glandular origin. (Human Disease Ontology, DOID_4074))
APOE (bile lipid composition and cholesterol gallstone; disease cluster belonging to disease group metabolic (Genetic Association Database))
APC (decreased apoptotic level; disease cluster belonging to disease group other (Genetic Association Database))
ALDH2 (alcohol liver disease; disease cluster belonging to disease group other (Genetic Association Database))
APOE (alzheimer disease; alzheimer's disease; disorders of excessive somnolence; memory disorders; disease cluster belonging to disease group neurological (Genetic Association Database))
CYP11A1 (polycystic ovary syndrome; hyperandrogenism; disease cluster belonging to disease group metabolic (Genetic Association Database))
APC, MUTYH (adenoma; adenomatous polyposis coli; colorectal neoplasms; disease cluster belonging to disease group cancer (Genetic Association Database))
MLH1, MSH2 (colorectal neoplasms; neoplasm recurrence, local; disease cluster belonging to disease group cancer (Genetic Association Database))
APOA5 (brain ischemia; hyperlipidemias; stroke; disease cluster belonging to disease group cardiovascular (Genetic Association Database))
MPO (giant cell arteritis; ischemia; polymyalgia rheumatica; disease cluster belonging to disease group cardiovascular (Genetic Association Database))
SPINK7 (adenocarcinoma; pancreatic neoplasm; pancreatic neoplasms; pancreatitis, chronic; disease cluster belonging to disease group cancer (Genetic Association Database))
ACE, F2, F5 (factor v leiden; disease cluster belonging to disease group hematological (Genetic Association Database))
TFR2 (iron load; disease cluster belonging to disease group metabolic (Genetic Association Database))
ADH1C (alcoholism; laryngeal neoplasm; laryngeal neoplasms; mouth neoplasms; disease cluster belonging to disease group cancer (Genetic Association Database))
ACE (fibrosis; lung diseases; disease cluster belonging to disease group unknown (Genetic Association Database))
IL1B, IL6, TLR4, TNF (burns; multiple organ failure; shock; disease cluster belonging to disease group unknown (Genetic Association Database))
ACE (tachycardia cardiomyopathy; disease cluster belonging to disease group cardiovascular (Genetic Association Database))
ARMS2, CFH (choroid diseases; peripheral vascular diseases; disease cluster belonging to disease group unknown (Genetic Association Database))
MDM2 (carcinoma, hepatocellular; hepatitis, viral, human; liver neoplasms; disease cluster belonging to disease group cancer (Genetic Association Database))
CCND1, CDKN2A (esophageal cancer; stomach cancer; barret's esophagus; disease cluster belonging to disease group cancer (Genetic Association Database))
IL2 (uterine cervical neoplasms; vulvar neoplasms; disease cluster belonging to disease group cancer (Genetic Association Database))
MTHFR (apoplexy; brain ischemia; hyperhomocysteinemia; stroke; disease cluster belonging to disease group cardiovascular (Genetic Association Database))
MBL2, NODAL (cardiovascular abnormalities)
ATM (carcinoma, non-small-cell lung; lung neoplasms; neoplasm of lung ; radiation pneumonitis; small cell carcinoma of lung; small cell lung carcinoma; disease cluster belonging to disease group cancer (Genetic Association Database))
ALOX12, APOE, BDNF, NINJ1 (spinal cord injuries; disease cluster belonging to disease group neurological (Genetic Association Database))
COL1A1, ESR1, VDR (bone cancer; A connective tissue cancer that is located_in bone and is characterized by uncontrolled cellular proliferation that destroys normal bone tissue. (Human Disease Ontology, DOID_184))
DRD4 (cholesterol, hdl; triglycerides; personality trait; disease cluster belonging to disease group metabolic (Genetic Association Database))
F2, F5 (apoplexy; brain ischemia; ischemic attack, transient; stroke; thrombosis; transient ischemic attack; disease cluster belonging to disease group cardiovascular (Genetic Association Database))
HLA-DRB1 (response to ximelagatran treatment; disease cluster belonging to disease group pharmacogenomic (Genetic Association Database))
GAD2, HLA-DQA1, HLA-DQB1, INS (atherosclerosis; diabetes mellitus, insulin-dependent; diabetes mellitus, type 1; diabetic angiopathies; disease cluster belonging to disease group unknown (Genetic Association Database))
